Organism: Homo sapiens
Source: Enrichr library CellMarker 2024
Set type: marker genes of a cell type
Resource: http://bio-bigdata.hrbmu.edu.cn/CellMarker/

Genes (21):
- APC (APC regulator of Wnt signaling pathway)
- AQP3 (aquaporin 3 (Gill blood group))
- CD28 (CD28 molecule)
- CD3E (CD3 epsilon subunit of T-cell receptor complex)
- CD8A (CD8 subunit alpha)
- CD8B (CD8 subunit beta)
- CPA3 (carboxypeptidase A3)
- CST7 (cystatin F)
- IKZF3 (IKAROS family zinc finger 3)
- IL32 (interleukin 32)
- IL7R (interleukin 7 receptor)
- JUNB (JunB proto-oncogene, AP-1 transcription factor subunit)
- KIT (KIT proto-oncogene, receptor tyrosine kinase)
- MS4A2 (membrane spanning 4-domains A2)
- PLCG2 (phospholipase C gamma 2)
- PRDM1 (PR/SET domain 1)
- PRF1 (perforin 1)
- THEMIS (thymocyte selection associated)
- TIRAP (TIR domain containing adaptor protein)
- TPSAB1 (tryptase alpha/beta 1)
- ZBTB38 (zinc finger and BTB domain containing 38)

Gene list: CD8+ T Cell Bone Marrow Human
